# Fetal Development-L2-Lung-Squamous Epithelial Cells

Organism: Homo sapiens
Source: Enrichr library Azimuth 2023
Set type: marker genes of a cell type
Resource: https://azimuth.hubmapconsortium.org/

Genes (9):
ECM1, IL1RN, KRT13, KRT78, LGALS3, MT2A, S100A9, TACSTD2, TMPRSS11B
